Relations of Homo sapiens CREM in curated interaction databases, through Pathway Commons

CREM interacts with APOD (BioGRID) [PMID 35227662]; ATF1 (BIND/HPRD) [PMID 12805554]; ATXN1 (IntAct/BioGRID) [PMID 23275563]; BACH1 (BIND) [PMID 12805554]; BAG6 (IntAct) [PMID 32814053]; BHLHE40 (IntAct/BioGRID) [PMID 32296183]; CAMK2D (HPRD) [PMID 8404858]; CAMK2G (HPRD) [PMID 8404858]; CAND1 (BioGRID) [PMID 35227662]; CASP8AP2 (BioGRID) [PMID 21988832]; CD44 (BioGRID) [PMID 35227662]; CDC34 (IntAct/BioGRID/HPRD) [PMID 10373550]; CDK1 (HPRD) [PMID 8404858]; CREB1 (BIND/IntAct/BioGRID/HPRD) [PMID 7809053, 12805554, 22531917, 25609649]; CREB3L1 (BIND/HPRD) [PMID 12805554]; CREB3L3 (BIND) [PMID 12805554]; CREB3L4 (BioGRID) [PMID 16595651]; CREBBP (BioGRID/HPRD) [PMID 9006899]; CSNK1A1 (HPRD) [PMID 8404858]; CSNK2A1 (HPRD) [PMID 8404858]; CSNK2A2 (HPRD) [PMID 8404858]; CTSH (BioGRID) [PMID 35227662]; DDX41 (BioGRID) [PMID 35227662]; DKC1 (BioGRID) [PMID 35227662]; DNMT3A (IntAct) [PMID 21976679].
CREM interacts with DNMT3L (BioGRID) [PMID 24952347]; DYNC1H1 (BioGRID) [PMID 35227662]; EMP3 (IntAct/BioGRID) [PMID 21988832]; FGFR3 (IntAct) [PMID 32814053]; FHL5 (BioGRID/HPRD) [PMID 10086359, 11046156]; FOXL2 (BioGRID) [PMID 22544055]; GCN1 (BioGRID) [PMID 35227662]; GLIS2 (IntAct/BioGRID) [PMID 32296183]; GSK3A (HPRD) [PMID 8404858]; GSK3B (HPRD) [PMID 8404858]; H4C1 (BioGRID) [PMID 30804502]; H4C11 (BioGRID) [PMID 30804502]; H4C12 (BioGRID) [PMID 30804502]; H4C13 (BioGRID) [PMID 30804502]; H4C14 (BioGRID) [PMID 30804502]; H4C15 (BioGRID) [PMID 30804502]; H4C16 (BioGRID) [PMID 30804502]; H4C2 (BioGRID) [PMID 30804502]; H4C3 (BioGRID) [PMID 30804502]; H4C4 (BioGRID) [PMID 30804502]; H4C5 (BioGRID) [PMID 30804502]; H4C6 (BioGRID) [PMID 30804502]; H4C8 (BioGRID) [PMID 30804502]; H4C9 (BioGRID) [PMID 30804502]; HDAC1 (IntAct/BioGRID) [PMID 17056544].
CREM interacts with HPCA (IntAct/BioGRID) [PMID 32296183]; HPCAL1 (IntAct/BioGRID) [PMID 32296183]; HSPA1A (BioGRID) [PMID 35227662]; HSPA1B (BioGRID) [PMID 35227662]; HSPA7 (BioGRID) [PMID 35227662]; HSPA9 (BioGRID) [PMID 35227662]; IARS1 (BioGRID) [PMID 35227662]; IL17A (IntAct) [PMID 22025620]; IL17F (IntAct) [PMID 22184122]; IL2 (IntAct) [PMID 17056544, 21976679]; IPO7 (BioGRID) [PMID 35227662]; JUN (BIND) [PMID 12805554]; KCNIP3 (BioGRID/HPRD) [PMID 11094064]; KPNB1 (BioGRID) [PMID 35227662]; MAPK3 (BioGRID) [PMID 11466319]; MECOM (BioGRID) [PMID 23858473]; MIA2 (IntAct/BioGRID) [PMID 28514442, 33961781]; MKNK1 (IntAct/BioGRID) [PMID 32296183]; MYOZ3 (IntAct/BioGRID) [PMID 32296183]; NAA15 (BioGRID) [PMID 35227662]; NAMPT (BioGRID) [PMID 35227662]; NCALD (IntAct/BioGRID) [PMID 32296183]; NCS1 (IntAct/BioGRID) [PMID 32296183]; NEDD8 (BioGRID) [PMID 35227662]; NFIL3 (BIND) [PMID 12805554].
CREM interacts with NT5E (BioGRID) [PMID 35227662]; PIAS3 (BioGRID) [PMID 21988832]; POU2F1 (IntAct/BioGRID) [PMID 32296183]; PRKACA (HPRD) [PMID 8404858]; PRKCA (HPRD) [PMID 8404858]; PRKDC (BioGRID) [PMID 35227662]; PSMA3 (BioGRID) [PMID 35227662]; PSMB1 (BioGRID) [PMID 35227662]; PSMB5 (BioGRID) [PMID 35227662]; RAD18 (IntAct/BioGRID) [PMID 26496610]; RBPJ (IntAct/BioGRID) [PMID 25609649]; RHOXF2 (IntAct/BioGRID) [PMID 32296183]; ROR2 (IntAct/BioGRID) [PMID 32296183]; RUSC1 (IntAct/BioGRID) [PMID 32296183]; S100A7 (BioGRID) [PMID 35227662]; SERPINB3 (BioGRID) [PMID 35227662]; SNRPB (IntAct/BioGRID) [PMID 32296183]; SNRPC (IntAct/BioGRID) [PMID 32296183]; SP100 (IntAct/BioGRID) [PMID 21988832]; SPI1 (BioGRID/HPRD) [PMID 7730336]; TAF4 (BioGRID/HPRD) [PMID 10409662]; TBP (BioGRID/HPRD) [PMID 10409662]; TNPO1 (BioGRID) [PMID 35227662]; TSNAX (IntAct/BioGRID) [PMID 26496610]; UBAP2 (IntAct/BioGRID) [PMID 32296183].
CREM interacts with UBE2I (BioGRID) [PMID 21988832]; UBQLN2 (BioGRID) [PMID 30442662]; UBR4 (BioGRID) [PMID 35227662]; USP11 (BioGRID) [PMID 35227662]; VARS1 (BioGRID) [PMID 35227662]; VENTX (IntAct/BioGRID) [PMID 32296183]; ZRANB1 (BioGRID) [PMID 35944360].